Gene list: PSMD9
Species: Homo sapiens
Database: Harmonizome dataset Pathway Commons Protein-Protein Interactions
Description: proteasome (prosome, macropain) 26S subunit, non-ATPase, 9. The 26S proteasome is a multicatalytic proteinase complex with a highly ordered structure composed of 2 complexes, a 20S core and a 19S regulator. The 20S core is composed of 4 rings of 28 non-identical subunits; 2 rings are composed of 7 alpha subunits and 2 rings are composed of 7 beta subunits. The 19S regulator is composed of a base, which contains 6 ATPase subunits and 2 non-ATPase subunits, and a lid, which contains up to 10 non-ATPase subunits. Proteasomes are distributed throughout eukaryotic cells at a high concentration and cleave peptides in an ATP/ubiquitin-dependent process in a non-lysosomal pathway. An essential function of a modified proteasome, the immunoproteasome, is the processing of class I MHC peptides. This gene encodes a non-ATPase subunit of the 19S regulator. Three transcript variants encoding two different isoforms have been found for this gene. [provided by RefSeq, May 2012] (NCBI Entrez Gene Database, 5715)
Link: http://www.ncbi.nlm.nih.gov/gene/5715
Set type: interacting protein
Association: protein-protein associations from low-throughput or high-throughput protein-protein interaction data
Measurement: association by data aggregation

Genes (668):
CDK2, CCT2, CPSF7, RPL18A, PSMB4, CBX3, HMGA1, LDHB, ANAPC4, LDHA, RPL22, FKBP4, DDX17, MBNL1, HNRNPL, U2AF2, MRPL19, RAB5C, LYPLA1, KRT18, CSE1L, SSRP1, H2AZ1, FLNC, TIA1,
PIK3R2, XPNPEP1, TOP1, ERLIN1, RPS14, ANKRD17, PSMA6, TIAL1, CHD4, GSK3B, AFDN, RPL35, SRSF6, RAB35, RPL19, GLI3, CCNE1, EEF1B2, MATR3, CSNK1A1, LARP1, RAN, MCM2, P4HB, SEC31A,
DDOST, EBNA1BP2, RPS24, ACTC1, CD2BP2, KRT19, RPL3, SCAP, PUM1, LGALS1, ANXA1, S100A7, SRSF1, H3-4, RPS25, SCRIB, RPL10A, OAZ3, LRRC59, RPS10, CCT3, PARD3, ATP5F1B, DECR1, VCAM1,
RPS20, FUBP1, RPS15A, HBG2, CCT6A, KRT6A, HSPE1, XRCC5, PPP2R1A, PGAM5, HSPB1, PPA1, UBE2E1, NPM1, DDX3X, BLVRB, MYO18A, PABPC1, HNRNPU, SNU13, PTGES3, GSTP1, RPL18, DBN1, GNPDA1,
HNRNPD, GNB1L, VCL, ANAPC2, PRDX2, ADAMTSL4, TMPO, HSPA9, CCNA2, PSMA7, DIMT1, NDUFA2, YARS1, CBL, BAG3, SUFU, HBZ, RBX1, TTLL12, PCBP1, PPT1, ANAPC7, SRP9, RARS1, PNP,
TTC9C, CKS1B, IGF2R, BUB1B, SNRNP200, HBG1, VASP, CDC27, CAD, ITGA4, RPL38, DRG1, TFAM, TOP2A, KRT10, DARS1, SRM, PCM1, MYH9, ATXN2L, XPO5, PPP2R5C, TAF1, CLIC1, FUS,
PKM, RPL27A, HSPD1, PRMT5, MIF, UBE2C, KLHL12, DDX39B, TRIM28, H1-4, PABPC4, SMCHD1, MRPS23, SMARCA5, NACA, SNRPD1, KHSRP, UBB, MCM7, IGF2BP2, PSMB2, HBE1, RPS27, ELOC, RPL13,
TOMM34, PDHA1, RPS2, PPP2R1B, RBM3, RSL1D1, RPS7, CAPRIN1, EPS15L1, CYCS, DDX21, PTPN23, RPL31, PDCD10, AARS1, CSNK2B, AGFG1, REL, DHX16, DDX1, ESD, RPL17, PIN1, EEF1D, ILF3,
INPPL1, SYK, OAZ1, YES1, RAB10, KIDINS220, IPO5, SEPTIN7, RAC1, EEF1E1, UBE2D1, DNM2, RPL36, YWHAB, PSMD13, PSMC5, SNRPD3, NME2, AP2B1, STMN1, CCT8, RPL4, IGHG1, MTHFD1, UBC,
FZR1, EIF3A, TARS1, RPS6, RPL5, KPNA2, DAZAP1, SEC24C, HNRNPH3, PPID, SLC2A1, FLOT1, TFRC, APC, SARS1, MYBBP1A, ATP5ME, EIF3K, PRRC2C, ITCH, PARP1, CHUK, HNRNPA1, RACK1, ANXA2,
UTP18, SND1, MTREX, HNRNPM, EIF4G2, ACP1, IQGAP1, PSMC3, SKP2, YWHAG, HIP1, RAP2B, ANKHD1, HSD17B10, ACSM3, APRT, CTSD, RPS23, RPL6, NFKB1, OAZ2, NDUFS1, PAFAH1B3, LSM3, RPS5,
PHB2, NDUFS3, MRTO4, GALK1, ZYX, RPL7A, HNRNPAB, ANAPC10, RPS28, H4C6, CDC26, MGMT, VCP, PFKP, PRDX6, CHMP4B, RPL7, RPL12, PRICKLE1, AIMP2, ETF1, SDCBP, QARS, TCF3, ACAT1,
CCT7, CCNE2, NAA38, RBMX, FSCN1, EIF3I, GMPS, EEF2, EIF4A1, PPP2R5A, TUBB, PFDN2, RPL28, UBA52, TAGLN2, HSP90AA1, SFPQ, ATP5F1A, YWHAZ, HNRNPK, HEATR1, TLN1, SKP1, MSN, HNRNPA2B1,
RPS3, GTF2B, GAPDH, AP2M1, NUDC, IARS1, MYH10, RBM4, RPS11, WDR36, TWF2, QKI, MDH2, DDX5, SNX3, SDHA, RPS21, EIF2S1, PALS1, NUDCD2, YWHAE, CRKL, ACTR2, TRAPPC14, CHMP2A,
FARSB, DNAJC7, TUBB4B, DDX42, ABCE1, PICALM, PSMB6, NUMB, RCC1, RPL11, TNKS2, EFTUD2, RPL8, H1-10, PCMT1, PHGDH, UBE2M, HNRNPF, EIF4A3, ACTR3, DYNLL1, MCM6, RPS8, SLC25A5, CAPZB,
MAD2L1, PRPF8, GP1BB, EPS15, EIF4G1, SEC61B, EPN1, SF3B3, HNRNPR, EIF3C, H2BC13, TCP1, BYSL, SDHB, TNPO1, CCT4, HSPA8, EIF4E, XRCC6, ELOB, TRAPPC3, AMOTL2, PMVK, PCBP2, RPS16,
DCLRE1C, PRDX3, ATP5PO, CNOT1, PSMD2, RPL14, AXIN1, UBL5, HNRNPC, PRMT1, PTBP1, KRT8, YY1, SNRNP70, NUP188, IMMT, PES1, RPL26, LIN7C, MAP4, CFL1, HECW1, ANAPC1, HBA2, PSMA5,
CORO1C, LMNB1, MPDZ, IPO7, RPS19, PPP2R5B, DNMT1, DIAPH1, CAPNS1, TNIP2, RPS26, IST1, PYGL, EIF3D, HNRNPA3, PI4KA, YBX1, TBC1D15, COASY, VARS1, NAPA, HK2, EPRS1, S100A8, RPS3A,
MAPK1, PFKL, HP1BP3, MACROH2A1, TXN, PSMC6, DDX6, RAVER1, PSMB1, G3BP1, NF2, SRP14, AK2, KRT1, PPP2CB, MACF1, HMGB1, PFN1, RPL10, LMNA, APOE, LRPPRC, VIM, RUVBL2, EIF3L,
MEMO1, CCNA1, PPP1CC, GART, GCN1, STON2, HADHA, NAA15, MDN1, RPS4X, SF1, HNRNPH1, PATJ, AP2S1, FASN, UBR4, TNKS, RANBP1, GOLGA7, RPLP0, STAT5B, CIRBP, AP2A1, NUP205, VDAC1,
RNF146, PSMD12, SNRPA1, UBE2NL, PRKN, EMD, NUP210, ACTN4, BOLA2, NTPCR, PSMD3, RPL15, PPIL1, RPS27A, RBM14, CUL5, GSTK1, HIP1R, RAP1B, CPLX1, DYNC1H1, NONO, SNRPF, PSME3, TMOD3,
RPA1, TUBB6, DSTN, PTPN11, TP53BP2, FBL, MYL4, UBAP2L, EDC4, CDC16, PLEC, RPS18, PSMA3, VTA1, YTHDF2, TCERG1, PSMA1, RPS13, CAPN1, ASNS, TRAP1, CACYBP, ARF5, DHX30, CNBP,
RPS9, HMGB2, CCAR1, SPTBN1, SYNCRIP, BTRC, KRT16, SRSF9, CDK1, RPSA, SEM1, ANAPC11, NSUN2, FUBP3, CDC20, H1-5, ATAD3A, RPL23A, PHF5A, NUP155, BUB3, PRKDC, ARL2, AMER1, EIF3B,
PPP2R5D, CD2AP, NQO1, ACO2, NUDT21, ILF2, VAPA, SMURF2, ELAVL1, PDCD6IP, ALDH18A1, NUCLEOLIN, NUP214, FLNA, CDC23, RPL13A, STOM, FERMT3, GANAB, RAC2, ITSN2, CDK4, IGF2BP1, RFC4, PSMD11,
PPIH, NOP56, CUL1, HSP90AB1, LARS1, MYL6, CLTA, NAT10, MCM3, PAICS, CHCHD3, ITGA5, ENO1, TARDBP, DDX18, GLRX3, PYCR1, ITGB1, EIF3E, CUL3, ANAPC5, PPP1CB, ARPC3, KRT2, TRAPPC9,
LONP1, GRB2, ARPC4, PPP1CA, CTSH, GNAI3, UCK2, HNRNPA0, RELA, UPF1, SNRPD2, MCM5, TRIM39, SAR1B, RALY, RPL21, ESYT1, EIF4H, PSMA4, SART3, HSPA5, RPL30, RPL32, PPP2CA, RCC2,
HNRNPDL, VAMP8, HSPA1B, SMARCA4, PPP2R5E, AKR7A2, CLTC, KIF2C, XPO1, NUP93, SLIRP, MACROD1, UBE2I, TRAPPC10, MARS1, PRPF3, PPIA, VDAC2
